Organism: Mus musculus
Source: miEAA, NPInter mature

microRNAs (11):
- mmu-miR-7220-3p
- mmu-miR-199b-3p
- mmu-miR-434-3p
- mmu-miR-146b-3p
- mmu-miR-224-5p
- mmu-miR-199a-3p
- mmu-miR-146a-5p
- mmu-miR-370-3p
- mmu-miR-129-2-3p
- mmu-miR-873a-5p
- mmu-miR-6370

microRNA set: 2010111I01Rik
